Organism: Homo sapiens
Source: Enrichr library PFOCR Pathways 2023
Set type: genes read from a pathway figure of a published paper
Resource: https://pfocr.wikipathways.org/

Genes (11):
- CD4 (CD4 molecule)
- DCK (deoxycytidine kinase)
- EGFR (epidermal growth factor receptor)
- ELK1 (ETS transcription factor ELK1)
- FGF2 (fibroblast growth factor 2)
- FRS2 (fibroblast growth factor receptor substrate 2)
- MAFK (MAF bZIP transcription factor K)
- PARL (presenilin associated rhomboid like)
- SMO (smoothened, frizzled class receptor)
- TIMP3 (TIMP metallopeptidase inhibitor 3)
- TLR2 (toll like receptor 2)

Set: PMC6604150 F3
Study: PMC6604150
